HIST1H2AD
Homo sapiens, Harmonizome dataset Pathway Commons Protein-Protein Interactions

histone cluster 1, H2ad. Histones are basic nuclear proteins that are responsible for the nucleosome structure of the chromosomal fiber in eukaryotes. This structure consists of approximately 146 bp of DNA wrapped around a nucleosome, an octamer composed of pairs of each of the four core histones (H2A, H2B, H3, and H4). The chromatin fiber is further compacted through the interaction of a linker histone, H1, with the DNA between the nucleosomes to form higher order chromatin structures. This gene is intronless and encodes a member of the histone H2A family. Transcripts from this gene lack polyA tails; instead, they contain a palindromic termination element. This gene is found in the large histone gene cluster on chromosome 6p22-p21.3. [provided by RefSeq, Jul 2008] (NCBI Entrez Gene Database, 3013)

Link: http://www.ncbi.nlm.nih.gov/gene/3013
Set type: interacting protein
Association: protein-protein associations from low-throughput or high-throughput protein-protein interaction data
Measurement: association by data aggregation

Genes (537):
ACACA, ACIN1, ACP2, ACTA2, ACTB, ACTBL2, ACTC1, ACTG2, ACTL6A, ADAR, ADNP, ADNP2, AGL, ALYREF, ANXA1, AQR, ARID4A, ARID4B, ASH2L, ATE1, ATP5F1A, ATXN2L, BARD1, BAZ1B, BAZ2A,
BCAS2, BCL9, BCL9L, BCLAF1, BLOC1S1, BORCS5, BORCS7, BRD8, BRMS1, C2orf69, CAD, CALM1, CAPNS1, CASC3, CBX1, CBX3, CBX5, CCDC148, CCDC9, CCNB1, CCND1, CDC40, CDC5L, CDK1, CDK4,
CENPA, CHAF1A, CHAF1B, CHAMP1, CHD3, CHD4, CHD5, CHTOP, CKB, CLTC, COBLL1, COPRS, CPSF1, CRNKL1, CTNNB1, CTSG, CUL3, CWC15, CWC22, DDB1, DDX17, DDX19A, DDX19B, DDX21, DDX39A,
DDX39B, DDX3X, DDX3Y, DDX6, DEFA1, DEFA3, DEFA4, DHX15, DHX30, DHX8, DHX9, DMAP1, DMBT1, DNAJA1, DNMT1, DNMT3B, DTNA, DYNC2H1, DYNLL1, EDC4, EED, EEF1A1, EEF1A1P5, EEF1A2, EFTUD2,
EHMT1, EHMT2, EIF2B4, EIF4A3, EIF5B, ELANE, ELAVL1, ELOB, ENO1, ENY2, EP300, EP400, EPC1, ERH, EZH2, FAT1, FAU, FBXW11, FMN1, FMR1, FN1, FUS, FYTTD1, GAPDH, GART,
GATAD2A, GATAD2B, GPS2, GRPEL1, GTF2I, H1-1, H1-10, H1-2, H1-6, H2AC1, H2AC12, H2AC13, H2AC14, H2AC19, H2AC20, H2AC25, H2AC4, H2AC6, H2AJ, H2AZ2, H2BC1, H2BC11, H2BC12, H2BC12L, H2BC13,
H2BC14, H2BC15, H2BC17, H2BC18, H2BC21, H2BC26, H2BC3, H2BC5, H2BC7, H2BC9, H3-3A, H3-4, H3C15, H3C2, H4C6, HDAC1, HDAC10, HDAC2, HDAC3, HDAC8, HMG20B, HNF4A, HNRNPA0, HNRNPA1, HNRNPA1L2,
HNRNPA2B1, HNRNPA3, HNRNPAB, HNRNPC, HNRNPD, HNRNPDL, HNRNPF, HNRNPH1, HNRNPH2, HNRNPH3, HNRNPK, HNRNPL, HNRNPM, HNRNPR, HNRNPU, HNRNPUL1, HNRNPUL2, HSD17B10, HSP90AA1, HSP90AB1, HSPA1B, HSPA1L, HSPA2, HSPA5, HSPA6,
HSPA7, HSPA8, HSPD1, HTR7, IGF2BP1, IGF2BP2, IGF2BP3, IGHA1, IGHG1, IGHG2, IGKC, IGLC1, IGLC2, IGLC6, ILF2, ILF3, ING3, INTS1, IQGAP1, IRS4, KAT5, KDM1A, KDM6B, KMT2D, KMT5A,
KMT5C, KPNA3, KPNA4, KPNB1, KRT1, KRT14, KRT16, KRT9, LDHA, LDHB, LEF1, LGALS3BP, LRIF1, LTF, LYZ, MAGOH, MAGOHB, MAPK11, MAPK14, MAPKAPK3, MATR3, MBD3, MCCC1, MCCC2, MCM7,
MEAF6, MEN1, MFAP4, MIB2, MORF4L1, MORF4L2, MOV10, MPO, MRGBP, MRPL12, MTA1, MTA2, MTA3, MYBBP1A, MYH14, MYH9, MYLK2, NAP1L1, NAP1L4, NCAPD3, NCAPG2, NCAPH2, NCOR1, NCOR2, NEDD8,
NEFH, NHS, NINL, NISCH, NKRF, NLN, NPM1, NSL1, NUCLEOLIN, OFD1, PABPC1, PABPC4, PABPN1, PCBP2, PCCA, PCCB, PCID2, PCMT1, PFKP, PFN1, PGAM5, PHB2, PHF21A, PIK3CA, PIK3CB,
PIK3R1, PIK3R2, PIK3R3, PIP, PLRG1, PNN, POGZ, POTEE, POTEF, PPIA, PPIE, PPP1CA, PRDM9, PRKACA, PRKDC, PRKRA, PRMT1, PRMT5, PRMT6, PRP4K, PRPF19, PRPF8, PRTN3, PTBP1, PXN,
PYGO1, PYGO2, PYM1, RALY, RB1, RBBP4, RBBP5, RBBP7, RBM22, RBM39, RBM8A, RBMX, RCOR1, REST, RILPL1, RNPS1, RPL10, RPL10A, RPL11, RPL12, RPL13, RPL13A, RPL13AP3, RPL14, RPL15,
RPL17, RPL18, RPL18A, RPL19, RPL21, RPL22, RPL23, RPL23A, RPL24, RPL26, RPL26L1, RPL27, RPL27A, RPL28, RPL3, RPL30, RPL31, RPL32, RPL34, RPL35, RPL35A, RPL36, RPL36A, RPL36AL, RPL37A,
RPL38, RPL4, RPL5, RPL6, RPL7, RPL7A, RPL8, RPLP0, RPLP1, RPS10, RPS11, RPS12, RPS13, RPS15A, RPS16, RPS17, RPS18, RPS19, RPS2, RPS20, RPS21, RPS23, RPS24, RPS25, RPS26,
RPS3, RPS3A, RPS4X, RPS4Y1, RPS5, RPS6, RPS7, RPS8, RPS9, RPSA, RRP8, RTRAF, RUVBL1, RUVBL2, S100A2, SAP130, SAP18, SAP30, SAP30BP, SAP30L, SCAF1, SERBP1, SF3A1, SF3B1, SF3B2,
SF3B3, SFPQ, SIN3A, SIN3B, SIRT1, SIRT7, SLC25A3, SLC25A31, SLC25A4, SLC25A5, SLC25A6, SMARCA4, SMARCA5, SMG6, SNRNP200, SNRNP40, SNRNP70, SNRPB, SNRPD3, SNW1, SON, SPG7, SPIRE1, SPTAN1, SPTBN1,
SPTBN2, SRP9, SRRM1, SRRM2, SRSF1, SRSF10, SRSF12, SRSF2, SRSF3, SRSF4, SRSF5, SRSF6, SRSF7, SRSF8, SRSF9, SSB, SSH1, STAT1, STAT2, STAU1, SUDS3, SUPT16H, SUV39H1, SUZ12, SYNCRIP,
TBL1X, TBL1XR1, TCF7, TCF7L1, TCF7L2, THRAP3, TNKS, TRA2A, TRA2B, TRIM28, TRRAP, TUBA1A, TUBA1B, TUBA1C, TUBA4A, TUBA8, TUBB, TUBB1, TUBB2A, TUBB3, TUBB4B, TUBB6, TUFM, TUT4, UBC,
UBTF, UNG, UPF1, VCAM1, VIM, VPS72, WBP4, WDR6, WDR77, WNK1, WNK2, WNK3, XAB2, XRCC5, XRCC6, XRN2, YBX1, YBX3, YEATS4, YTHDC1, YWHAB, YWHAE, YWHAG, YWHAQ, YWHAZ,
ZBED4, ZC3H11A, ZC3H13, ZC3H14, ZNF16, ZNF280D, ZNF283, ZNF346, ZNF460, ZNF552, ZNF670, ZNF8
